GOMF_ORGANIC_ACID_BINDING
Mus musculus, MSigDB 2026.2.Mm, GO molecular function

organic acid binding

Exact source: GO:0043177

Members (236):
Phyh, Usp17la, Hapln4, Yars2, Bcan, Plod2, Hapln2, Grin2c, Fabp9, Cep104, Impg2, Acoxl, Stab1, Ucp1, Cyp26c1, Itih2, Slc6a6, Usp17ld, P2rx1, Glud1, Fcnb, P4htm, Hyal2, Ffar1, Ubr1,
Acaca, Siglecg, Castor1, Cyp26b1, Hmgcl, Cyp4f14, Ogfod3, Napepld, Crabp2, Ppard, P4ha3, Glrb, Nr1h4, Lyve1, Plod3, Rars1, Col11a1, Cd22, Nod2, Cd44, Ugt1a5, Acox3, Folr2, Rbp2, Mtr,
Alox5ap, Egln3, Fabp2, Mthfsl, Siglecf, Tm4sf5, Hapln3, Grin3a, Gfra2, Lrat, Usp17lb, Siglece, Ptgds, P4ha2, Sele, Adh5, 2300002M23Rik, Ubr2, Dhfr, Furin, Ugt1a9, Ffar4, Grhpr, Akr1c21, Fabp4,
Cyp4a14, Grin2a, Nr2f2, Slc19a1, Pgd, Mthfs, Id3, Hnf4a, Agrn, Hif1an, Tnfaip6, Ppia, P4ha1, Fabp7, Nrtn, Akr1c6, Rida, Ncan, Grik1, Gclc, Ugt1a1, Vcan, Hmmr, Pparg, Selp,
Lcn12, Gstp2, Plod1, Pcx, Crabp1, Fabp6, Siglech, Fabp3, Rxra, Prr7, Epdr1, Impg1, Shmt1, Got1, Aldh5a1, Glra3, Grin2d, Pck1, Cyp2w1, Gsta5, Slc7a6, Fabp12, Tnfrsf11b, Gnmt, Igf2r,
Glul, Fcna, Sell, Hlcs, Layn, Srr, Arhgdia, Gstp1, Gstm7, Stard5, Cyp4f40, Glra4, Snca, Rtn4r, Akr1c18, Nos3, Habp4, Egln1, Scp2, Thnsl2, Grin2b, Slc1a1, Acan, Egln2, Sesn1,
Gstp3, Akr1c12, P3h3, Dgat1, Itih1, Hapln1, Acox1, Adipoq, Acacb, Uros, Akr1c20, Pitpna, Ugt1a7c, Gss, Slc38a9, Insr, Akr1c13, Ryr2, Dmgdh, Sardh, Nme2, Akr1cl, Serpina5, Ptn, Ogfod2,
Cd33, Folr1, Stx3, Mdk, Rbp7, Pla2g1b, Gpr143, C1qbp, Sesn2, Dmbt1, Gldc, Usp17le, Pmp2, Alb, Cps1, Ugt1a2, Ftcd, Gad2, Stab2, Hmbs, Cd36, Tulp3, Gsta3, Fabp5, Sh3glb1,
Acox2, Ugt1a8, Tyms, Akr1c19, Got2, Rbp1, Sesn3, Gad1, L1cam, Gpr31b, Psap, Cyp26a1, Hmgcs1, Slc1a3, Grin1, Akr1c14, Fabp1, Apoc1, Usp17lc, Gsta1, Mag, Grm7, Glra2, Pygl, Vdr,
Rara, Tmem175, Gsta2, Ogfod1, P3h1, P3h2, Cemip, Nos2, Susd5, Grin3b, Glra1
